# GOMF_STEROL_SENSOR_ACTIVITY

Organism: Homo sapiens
Source: MSigDB 2026.2.Hs, GO molecular function

sterol sensor activity

Members (5):
DCTN1, OSBPL1A, RAB7A, RILP, SLC38A9

Exact source: GO:0032935
